Organism: Xenopus laevis
Source: Gene Ontology annotations
Aspect: molecular function
Evidence codes: IEA electronic annotation; ISS sequence or structural similarity

Genes annotated directly (2):
- atat1.L: enables, IEA
- atat1.S: enables, IEA; ISS

GO term: tubulin N-acetyltransferase activity
Catalysis of the reaction: acetyl-CoA + (alpha-tubulin) L-lysine = CoA + (alpha-tubulin) N6-acetyl-L-lysine. In most organisms it acetylates L-lysine at position 40 of alpha- tubulin.
Identifier: GO:0019799
Parent terms: is a protein-lysine-acetyltransferase activity
